Organism: Homo sapiens
Source: Enrichr library Rummagene transcription factors
Set type: gene sets mined from supplementary tables of open-access papers
Resource: https://rummagene.com/

Genes (20):
- SSPN (sarcospan)
- CACNB1 (calcium voltage-gated channel auxiliary subunit beta 1)
- SEMA4C (semaphorin 4C)
- TBC1D8B (TBC1 domain family member 8B)
- PLAGL2 (PLAG1 like zinc finger 2)
- TMEM129 (transmembrane protein 129, E3 ubiquitin ligase)
- DND1 (DND microRNA-mediated repression inhibitor 1)
- FAM117B (family with sequence similarity 117 member B)
- OXCT2 (3-oxoacid CoA-transferase 2)
- TRPV3 (transient receptor potential cation channel subfamily V member 3)
- MRPL16 (mitochondrial ribosomal protein L16)
- FAP (fibroblast activation protein alpha)
- ADCY10 (adenylate cyclase 10)
- BFSP1 (beaded filament structural protein 1)
- TIMM21 (translocase of inner mitochondrial membrane 21)
- TSPYL2 (TSPY like 2)
- MMP12 (matrix metallopeptidase 12)
- WIPI1 (WD repeat domain, phosphoinositide interacting 1)
- E2F8 (E2F transcription factor 8)
- CMTM8 (CKLF like MARVEL transmembrane domain containing 8)

Set: PMC3430588-1477-3155-10-16-S6.pdf-10-ZNF828 CHAMP1
Study: PMC3430588
